Organism: Homo sapiens
Source: ChEA3, ARCHS4 co-expression library
Content: the 300 genes whose expression follows the factor's most closely across public RNA-seq samples

Co-expressed genes (300):
AVP, ZFP36L2, FAM30C, FAM30B, IGHJ2P, MPL, SPINK2, PRSS57, GNA15, MACROH2A1, EGFL7, TSPAN32, IGHJ1, STING1, AVPR1B, INKA1, CD74, IGHJ1P, CD34, NAPRT, CHST13, RARRES2P1, BST2, CYTL1, HOXA10,
NFE2, SCRN2, DND1P1, MBOAT7, HOXA7, IRF5, P2RX1, DUS3L, MFNG, HHEX, NAALADL1, BSPRY, STAG3L3, GUCY1A1, RNF220, SLC39A3, SERPINB1, LKAAEAR1, TALDO1, CPXM1, GFI1B, CRYGD, GATA2, AIF1, ARHGDIB,
UBA7, MAF1, ETS2, RBM42, SLC17A9, CLDN15, MSRB3, NHLRC1, PNRC1, NME4, CALHM6, FPGS, CBFA2T3, LYL1, KRT18P41, COMMD7, ZNF837, IGHJ2, CRHBP, RPL35P2, ECEL1P1, DYTN, ME3, TMEM102, SCARF1,
ARL6IP4, TIGD3, NRIP1, MRPL16, ATP8B4, COMT, RARRES2P2, GPR146, MLNR, RAB37, CAT, TTC24, ULK3, OR4C50P, EFCC1, NPR3, ACADS, C1QTNF4, SPDYE8, LIMD2, HOXA6, OR10AB1P, PSMB10, ST8SIA6, GJA8,
USF2, COL5A3, ORAI3, RIN3, SRP9P1, SUMO3, FRG1EP, SLC25A6, FAM117A, TESPA1, GMFG, CNGA2, TSTD1, SLC16A11, TMEM80, ANGPT1, OR7G3, RNPS1, SLC37A1, OR4S2, ARMC5, CLCA1, TRIM74, ABHD14B, SRSF9,
HOXA9, SDR39U1, OR7G15P, SRSF5, STAG3L1, H1-0, OR5J7P, MYO1A, TAF9P3, SLCO3A1, SLC25A15P4, RALY, CHRM3, CCDC42, CD300LF, FLI1, LMO2, REC8, CDHR5, TRAPPC6A, ADAMDEC1, SYK, RNPC3, PDLIM2, RCSD1,
PPP1R35, VAMP8, HLA-DRB1, CTSF, IQGAP2, GSDMD, MSTO2P, STAT5A, PHGR1, PYCARD, LSM7, EMID1, AMN, HMG20B, CDX1, SMIM24, MEP1A, DIPK1B, HLA-DRB3, KCNN4, TMEM160, MOGAT2, SERPINB6, BTNL3, DEFA6,
PMS2P2, CD82, TP53I13, GGT7, ABHD17AP6, CD37, SPN, KCNJ18, SPG21, ACBD4, HEXD, SMIM10L1, GAPDHP34, ACAP1, DUT, SIL1, LAIR1, DNPH1, TSPO, CD164, ERG, SCAMP2, PRSS21, SMIM10, PFN1,
DEPTOR, ACE, QTRT1, LGALS4, SELL, CDHR2, RNF126, DOK3, ECH1, TRMT2A, FES, B3GNT8, MAPKAPK3, NR1H2, RRP7BP, BTNL8, GPA33, DUX4L34, FLT3, SLC5A1, SSBP4, AOX3P, LRRC26, OTOP3, MYO15B,
SI, HLA-DMA, OXLD1, SIPA1, GUCY2D, TMIGD1, SGCZ, BCKDK, IGHA2, ELMO1, ASB13, SLC6A19, FAM27E3, MISP, LRRC61, IDH2, XPNPEP2, PLD4, FKBP1A, HLA-DRB4, LRRC75A, DPP7, CHP2, ALDOB, YBX1P4,
TGFBRAP1, ABO, OR2T8, THA1P, EPS8L3, H2BC20P, VPS51, RAB11B, SPINK4, MUC13, NPW, VMA22, ENPEP, RASA4DP, SLC39A5, GUCA2A, SLC25A15P5, NT5C, CTBP2P6, RGL4, SLC22A16, TRPC2, NHERF1, PLA2G2A, ISYNA1,
OGFR, LGALS9, HOOK2, ACE2, SNX20, RMI2, RPL3, CES2, TM4SF20, NOXA1, IL12RB2, FABP2, OR2T33, RAC2, NOP53, SLC10A2, ITM2C, ICAM3, TMEM205, HLA-DOA, RPS2P5, GSTK1, ANPEP, PTGES2, GUCY2C

Transcription factor: NKX23
